# structural constituent of ribosome

Organism: Candidozyma auris
Source: Gene Ontology annotations
Aspect: molecular function
Evidence codes: IEA electronic annotation

The action of a molecule that contributes to the structural integrity of the ribosome.

Genes annotated directly: enables, IEA (152):
CJI97_001488, CJI97_000070, CJI97_005435, CJI97_000896, CJI97_001820, CJI97_005465, CJI97_003829, CJI97_001525, CJI97_003323, B9J08_000554, B9J08_000699, CJI97_000141, CJI97_001066, B9J08_005336, B9J08_000632, B9J08_004391, CJI97_004017, B9J08_000090, B9J08_003273, B9J08_002601, B9J08_005253, CJI97_002546, CJI97_000206, CJI97_000699, CJI97_003708,
CJI97_003770, B9J08_003313, CJI97_002864, CJI97_000634, CJI97_003162, CJI97_001018, B9J08_005099, CJI97_000712, CJI97_004249, B9J08_005382, CJI97_003094, B9J08_000064, CJI97_000772, CJI97_004135, CJI97_002531, CJI97_003199, CJI97_000572, B9J08_000107, CJI97_000555, CJI97_005082, CJI97_000974, B9J08_003248, CJI97_003207, CJI97_002659, CJI97_002614,
CJI97_003388, B9J08_000346, B9J08_003393, CJI97_001064, CJI97_002370, CJI97_004209, CJI97_002622, CJI97_000096, B9J08_000823, B9J08_001686, CJI97_000556, CJI97_004102, CJI97_002016, CJI97_005234, CJI97_004691, CJI97_000698, CJI97_000212, CJI97_005335, CJI97_005183, CJI97_003406, CJI97_000147, B9J08_004956, CJI97_000607, B9J08_005230, CJI97_004303,
CJI97_001328, B9J08_003249, CJI97_004495, B9J08_004431, B9J08_003953, CJI97_003459, CJI97_002841, B9J08_000185, B9J08_003023, CJI97_000112, CJI97_003032, B9J08_003755, B9J08_000461, CJI97_003468, CJI97_005363, CJI97_004617, CJI97_003082, CJI97_003633, CJI97_003349, CJI97_003752, CJI97_005396, CJI97_004069, CJI97_003730, CJI97_000255, CJI97_000729,
CJI97_001478, CJI97_005312, CJI97_002655, CJI97_002512, B9J08_001081, CJI97_005407, CJI97_000187, CJI97_002159, CJI97_003363, CJI97_004454, CJI97_005073, B9J08_005150, CJI97_003830, B9J08_002277, B9J08_003919, CJI97_005236, CJI97_002995, B9J08_000605, CJI97_003669, CJI97_000714, B9J08_004146, B9J08_003089, CJI97_001298, B9J08_003582, CJI97_003324,
CJI97_004780, CJI97_005040, CJI97_003678, B9J08_000142, B9J08_001278, CJI97_000219, CJI97_003325, CJI97_005042, B9J08_000604, CJI97_000728, CJI97_003603, CJI97_000841, CJI97_002483, CJI97_001912, CJI97_000606, CJI97_002834, CJI97_004087, B9J08_000136, CJI97_003348, CJI97_005419, B9J08_000254, CJI97_002583, CJI97_000461, B9J08_001922, CJI97_000568,
CJI97_005088, B9J08_004672

Identifier: GO:0003735
Parent terms: is a structural molecule activity
